Organism: Homo sapiens
Source: Harmonizome dataset Kinase Library Tyrosine Kinome Atlas
Set type: kinase
Association: substrate-kinase associations from high-thorughput and low-thoroughput phosphoproteomics data
Measurement: protein expression by mass spectrometry

Genes (100):
- RPS29 (ribosomal protein S29)
- EIF4G2 (eukaryotic translation initiation factor 4 gamma 2)
- SRSF7 (serine and arginine rich splicing factor 7)
- SRSF3 (serine and arginine rich splicing factor 3)
- SPATS2L (spermatogenesis associated serine rich 2 like)
- TMEM119 (transmembrane protein 119)
- SOCS1 (suppressor of cytokine signaling 1)
- SLC44A2 (solute carrier family 44 member 2 (CTL2 blood group))
- TTC4 (tetratricopeptide repeat domain 4)
- KAZN (kazrin, periplakin interacting protein)
- PLEK2 (pleckstrin 2)
- NDUFB10 (NADH:ubiquinone oxidoreductase subunit B10)
- BAG4 (BAG cochaperone 4)
- SMPD4 (sphingomyelin phosphodiesterase 4)
- THADA (THADA armadillo repeat containing)
- LHX3 (LIM homeobox 3)
- PPP1R14B (protein phosphatase 1 regulatory inhibitor subunit 14B)
- RALGPS2 (Ral GEF with PH domain and SH3 binding motif 2)
- GOPC (golgi associated PDZ and coiled-coil motif containing)
- STX16 (syntaxin 16)
- DMWD (DM1 locus, WD repeat containing)
- PRDX1 (peroxiredoxin 1)
- TBC1D1 (TBC1 domain family member 1)
- BMP15 (bone morphogenetic protein 15)
- XRN1 (5'-3' exoribonuclease 1)
- KLC4 (kinesin light chain 4)
- YIF1A (Yip1 interacting factor homolog A, membrane trafficking protein)
- PRKAB1 (protein kinase AMP-activated non-catalytic subunit beta 1)
- CBLL2 (Cbl proto-oncogene like 2)
- MREG (melanoregulin)
- TFIP11 (tuftelin interacting protein 11)
- SPHK2 (sphingosine kinase 2)
- RAB34 (RAB34, member RAS oncogene family)
- DBNDD1 (dysbindin domain containing 1)
- BUB1B-PAK6 (BUB1B-PAK6 readthrough)
- FLVCR1 (FLVCR choline and heme transporter 1)
- CKMT1B (creatine kinase, mitochondrial 1B)
- HIPK1 (homeodomain interacting protein kinase 1)
- GFPT1 (glutamine--fructose-6-phosphate transaminase 1)
- HIP1 (huntingtin interacting protein 1)
- CWF19L2 (CWF19 like cell cycle control factor 2)
- NKD2 (NKD inhibitor of Wnt signaling pathway 2)
- PRPF4 (pre-mRNA splicing tri-snRNP complex factor PRPF4)
- SLC4A2 (solute carrier family 4 member 2)
- DYRK3 (dual specificity tyrosine phosphorylation regulated kinase 3)
- MLYCD (malonyl-CoA decarboxylase)
- OPHN1 (oligophrenin 1)
- IKBKG (inhibitor of nuclear factor kappa B kinase regulatory subunit gamma)
- VASP (vasodilator stimulated phosphoprotein)
- JMY (junction mediating and regulatory protein, p53 cofactor)
- ABR (ABR activator of RhoGEF and GTPase)
- MOV10 (Mov10 RNA helicase)
- ADAM15 (ADAM metallopeptidase domain 15)
- PADI2 (peptidyl arginine deiminase 2)
- MPL (MPL proto-oncogene, thrombopoietin receptor)
- RAB5A (RAB5A, member RAS oncogene family)
- RAB5B (RAB5B, member RAS oncogene family)
- NUCLEOLIN (nucleolin multifunctional protein)
- TIMMDC1 (translocase of inner mitochondrial membrane domain containing 1)
- ITGA4 (integrin subunit alpha 4)
- TBC1D5 (TBC1 domain family member 5)
- HAUS6 (HAUS augmin like complex subunit 6)
- USP5 (ubiquitin specific peptidase 5)
- CHAF1A (chromatin assembly factor 1 subunit A)
- PTPN3 (protein tyrosine phosphatase non-receptor type 3)
- DCP1A (decapping mRNA 1A)
- IL10RA (interleukin 10 receptor subunit alpha)
- NFATC2IP (nuclear factor of activated T cells 2 interacting protein)
- GTSE1 (G2 and S-phase expressed 1)
- NEU3 (neuraminidase 3)
- SLC15A1 (solute carrier family 15 member 1)
- UACA (uveal autoantigen with coiled-coil domains and ankyrin repeats)
- PRIM2 (DNA primase subunit 2)
- ADGRG6 (adhesion G protein-coupled receptor G6)
- MMP14 (matrix metallopeptidase 14)
- FAM111A (FAM111 trypsin like peptidase A)
- HIPK3 (homeodomain interacting protein kinase 3)
- SEMA4D (semaphorin 4D)
- ZNF579 (zinc finger protein 579)
- CNGB3 (cyclic nucleotide gated channel subunit beta 3)
- SACK1A (scaffolding CK1 anchoring protein A)
- NKD1 (NKD inhibitor of Wnt signaling pathway 1)
- ARPIN-AP3S2 (ARPIN-AP3S2 readthrough)
- ARPIN (actin related protein 2/3 complex inhibitor)
- EARS2 (glutamyl-tRNA synthetase 2, mitochondrial)
- TAF1B (TATA-box binding protein associated factor, RNA polymerase I subunit B)
- CFAP298 (cilia and flagella associated protein 298)
- THRB (thyroid hormone receptor beta)
- EIF2S2 (eukaryotic translation initiation factor 2 subunit beta)
- AFF2 (ALF transcription elongation factor 2)
- SOX2 (SRY-box transcription factor 2)
- NAXE (NAD(P)HX epimerase)
- TRAK2 (trafficking kinesin protein 2)
- CDC42EP4 (CDC42 effector protein 4)
- DCTN4 (dynactin subunit 4)
- DYRK4 (dual specificity tyrosine phosphorylation regulated kinase 4)
- USP31 (ubiquitin specific peptidase 31)
- SLC7A11 (solute carrier family 7 member 11)
- CIAPIN1 (cytokine induced apoptosis inhibitor 1)
- BOD1L1 (biorientation of chromosomes in cell division 1 like 1)

Gene set: NEK10
NIMA-related kinase 10.  (NCBI Entrez Gene Database, 152110)
